Organism: Xenopus tropicalis
Source: Gene Ontology annotations
Aspect: biological process
Evidence codes: ISS sequence or structural similarity

Genes annotated directly (1):
- mkrn2 (makorin ring finger protein 2): acts upstream of or within, ISS

GO term: negative regulation of inflammatory response to antigenic stimulus
Any process that stops, prevents, or reduces the frequency, rate, or extent of an inflammatory response to an antigenic stimulus.
Identifier: GO:0002862
Synonyms: down regulation of inflammatory response to antigenic stimulus; down-regulation of inflammatory response to antigenic stimulus; downregulation of inflammatory response to antigenic stimulus
Parent terms: is a regulation of inflammatory response to antigenic stimulus; is a negative regulation of inflammatory response; is a negative regulation of immune response
Regulates: negatively regulates inflammatory response to antigenic stimulus
